ATP export
Bos taurus, Gene Ontology annotations

The directed movement of ATP out of a cell or organelle.

Identifier: GO:1904669
Parent terms: is a ATP transport
Aspect: biological process
Evidence codes: IEA electronic annotation; ISS sequence or structural similarity

Genes annotated directly (1):
- CALHM2 (calcium homeostasis modulator family member 2): involved in, ISS; IEA

Genes annotated directly: involved in, IEA (7):
- CALHM4 (calcium homeostasis modulator family member 4)
- ANKH (ANKH inorganic pyrophosphate transport regulator)
- CALHM1 (calcium homeostasis modulator 1)
- CALHM6 (calcium homeostasis modulator family member 6)
- CALHM3 (calcium homeostasis modulator 3)
- CALHM5 (calcium homeostasis modulator family member 5)
- SLC17A9 (solute carrier family 17 member 9)
